microRNA set: positive regulation of pseudohyphal growth by positive regulation of transcription from RNA polymerase II promoter (GO:1900461)
Species: Homo sapiens
Database: miEAA, GO Annotations indirect mature

microRNAs (8):
- hsa-miR-1-3p
- hsa-miR-218-5p
- hsa-let-7b-5p
- hsa-miR-671-5p
- hsa-miR-192-5p
- hsa-miR-381-3p
- hsa-miR-206
- hsa-miR-215-5p
